Disease: keratoacanthoma
Species: Homo sapiens
Database: DisGeNET, all sources
UMLS: C0022572
Class: Neoplastic Process

Score 0.1 to 0.3 (1):
TP53

Score below 0.1, mostly text-mined (73):
BRAF, CDKN2A, HRAS, MSH2, RAF1, ZHX2, CCND1, MSH6, MLH1, MRC1, MT-CO2, PCNA, PTGS2, CD274, MTCO2P12, APC, FAS, AREG, BCL2, TNFRSF8, CD44, CDKN1A, CDKN1B, CTNNB1, EGFR,
FAP, FGFR3, GPT, IL3RA, IL13, KRT17, LTA, MAP3K11, MMP1, MMP2, MMP7, MMP9, MMP10, MMP13, MMP19, MSMB, MST1, MYC, NME1, PI3, PIK3CA, PMS2, MAP2K7, PVR, S100A7,
S100A9, SDC1, SLC2A1, STK11, TERT, TGFB1, THBS1, TNF, CRISP2, XPC, MOGS, REEP5, B3GAT1, HIPK2, DERL2, RMDN3, TMPRSS13, AFAP1L2, SPZ1, LMLN, DMKN, PRSS55, H3P10
